Organism: Macaca mulatta
Source: Gene Ontology annotations
Aspect: biological process
Evidence codes: IBA biological aspect of ancestor; IEA electronic annotation

Genes annotated directly (3):
- HEG1 (heart development protein with EGF like domains 1): involved in, IEA
- JAM3 (junctional adhesion molecule 3): involved in, IEA
- NECTIN1 (nectin cell adhesion molecule 1): involved in, IBA

Further genes annotated to more specific terms (63):
A0A1D5QGH4, ACTB, ACTG1, ARHGEF18, BSN, C1QL2, C1QL3, CACNG2, CACNG3, CACNG7, CDH5, CGNL1, CNIH3, DAG1, DLG1, DLG2, DLG3, DLG4, DSP, ERBB2, ERBB4, EXOC4, F11R, GRIP1, GRIP2,
HEPACAM, HSPB1, ILDR1, JAK1, LGI1, LHFPL4, LRRC7, LSR, MAP1A, MECP2, MPP7, NETO1, NETO2, NLGN1, NLGN2, NPHS1, NRXN1, NRXN2, NRXN3, NSG1, PAK2, PCLO, RAB11A, RAB27A, RAB8A,
RAPSN, RELN, RIC1, SACM1L, SHANK1, SNAP47, STAU1, STAU2, STX3, TJP1, TJP2, TJP3, ZDHHC12

GO term: protein localization to cell junction
A process in which a protein is transported to, or maintained in, a location within a cell junction.
Identifier: GO:1902414
Synonyms: protein localisation in cell junction; protein localisation to cell junction; protein localization in cell junction
Parent terms: is a intracellular protein localization
Child terms with annotated genes: protein localization to synapse (47); protein localization to cell-cell junction (17)
